# metanephric ascending thin limb development

Organism: Homo sapiens
Source: Gene Ontology annotations
Aspect: biological process
Evidence codes: IEA electronic annotation; IEP expression pattern; ISS sequence or structural similarity

The process whose specific outcome is the progression of a metanephric ascending thin limb over time, from its formation to the mature structure. The metanephric ascending thin limb is a segment of a nephron tubule in the metanephros lying in the inner medulla that is permeable to ions but not to water and has a simple epithelium; active transepithelial solute transport is absent.

Genes annotated directly (4):
- UMOD (uromodulin): involved in, IEA
- POU3F3 (POU class 3 homeobox 3): involved in, ISS; IEA
- PKD1 (polycystin 1, transient receptor potential channel interacting): involved in, IEP PMID:11891195
- PKD2 (polycystin 2, transient receptor potential cation channel): involved in, IEP PMID:11891195

Identifier: GO:0072218
Parent terms: is a ascending thin limb development; is a metanephric nephron tubule development; part of metanephric loop of Henle development
